Abnormal U wave
Homo sapiens, Human Phenotype Ontology gene annotations

An anomaly of the U wave of the electrocardiogram (EKG). The U wave is a small (0.5 mm) deflection immediately following the T wave, usually in the same direction as the T wave. It is best seen in leads V2 and V3.

Identifier: HP:0025070
Parent terms: is a Abnormal EKG
Child terms with annotated genes: Prominent U wave (4)

Genes with this phenotype in their diseases (1):
- CAV3 (caveolin 3): long QT syndrome 9 (OMIM:611818, 1/6)

Further genes annotated to more specific terms (4):
KCNJ2 CLCNKB SLC12A3 KCNJ5
